autosomal recessive congenital ichthyosis 6
Homo sapiens, GenCC gene-disease validity submissions

Identifier: MONDO:0012847

Genes (1):
- NIPAL4 (NIPA like domain containing 4): definitive (autosomal recessive, Ambry Genetics); strong (autosomal recessive, Genomics England PanelApp); strong (autosomal recessive, Labcorp Genetics (formerly Invitae)) PMID:15317751 PMID:17557927; definitive (autosomal recessive, G2P) PMID:15317751; 1 more
